Transcription factor: ZNF257 (zinc finger protein 257)
Species: Homo sapiens
Database: ChEA3 tissue library, ovary
Content: genes co-expressed with the factor in samples of this tissue

Co-expressed genes (300):
AC005086.2, MIX23P5, SLC19A4P, OR2V1, MGAT4EP, DNAJC19P8, SFR1P1, CBX5P1, RP11-179A10.2, YPEL2, CTA-326K9.1, RP11-393I2.2, RP1-308E4.1, SETP7, OR4A11P, UBE2L4, AC002075.4, RP11-158D2.1, EBAG9P1, OR4N1P, RP11-679I18.4, AC007064.22, RPS7P12, RPLP2P1, TAF9BP2,
FDPSP4, RP11-419M24.1, SETP1, RP11-262M14.2, RP11-646E18.3, AC002310.10, RP5-849H19.2, CICP2, HSPE1P27, RP11-336N8.2, RP11-609L23.2, RPS27P29, RP11-252I14.1, AC108059.4, VN2R3P, CDCA4P1, RPL12P21, RPL23AP80, HNRNPA3P1, TRBV5-6, RPL29P12, GSTT4, SAP18P2, SERPINB13, SLC39A12,
CD8B2, RALGPS2, RP11-173G21.1, RP11-417N10.5, ACRBP, HNRNPDLP2, SLAMF9, XKR3, ZAR1L, RP11-87O11.1, SSUH2, RP5-994D16.11, RP11-123N4.4, KRT8P3, AC093106.6, RP11-255B23.1, JRKL, RP11-341D18.5, METTL25, RAD1P1, RP11-397J20.1, DRC7, OGFOD1P1, NMNAT1, RP11-430C1.2,
RP11-30L15.4, RP13-177J6.4, TBX5, CTD-2535L24.2, RPS27P23, RP11-20I20.1, RNF212B, KRTAP5-4, SLC4A9, USP17L19, N4BP2L2, RP11-534L20.4, UCN2, OR5P4P, RP11-34P13.16, RGS6, KRT17P3, RP11-339B9.1, RAB6C, GPALPP1, GUSBP1, KLHDC1, SUPT3H, RP11-6B6.3, UNC93B6,
FRA10AC1, RP5-961K14.2, FRS2, AC000095.9, GPR141, RP11-193H5.8, CRIPTO, L1TD1, ZSCAN16, LETM1P2, ZNF254, RP11-12A20.4, RP11-313I2.5, RP1-140K8.2, COLEC10, ZSCAN5DP, SDAD1P1, CA6, TATDN2P1, GLIPR1L2, LILRA1, RNASEH2A, ATOH7, TAS2R20, MTIF2,
RPL7P10, UBE2MP1, ZNF239, CLNS1AP1, PDE8A, TPM3P7, RP11-491H9.3, PMCHL1, PNRC2P1, TRMO, KPNA7, INPP5B, DCDC2C, EMBP1, RPL14P3, NOP56P3, CTD-2122P11.1, RBMXP4, CTRL, SNTG2, RP11-674I16.2, THAP9, EXD1, APPL1, HSFY2,
PDCL3P5, PCDHB9, RP11-9L18.2, MLANA, ZNF66, FAM216B, RP11-23E10.4, C1orf74, SLAMF7, GTSF1, TAS2R31, RP11-566K19.9, RBM41, SP3P, ZNF100, VPS8, CTD-2049O17.1, RPL6P27, PMS2P5, AC067945.3, ICE2, SLAMF6, RP11-432B6.3, ZNF441, SLC24A4,
MYOCD, MORN4, ZNF843, ZNF229, PLCL1, ZNF439, CTD-2318O12.1, FAM228B, ZNF730, CTD-2090I13.3, RLIG1, MGST3, PABPC1P1, SLC25A5P7, LRRC49, ZNF627, RP4-777O23.3, MCM9, INO80C, PTGES3P3, RP11-226E21.4, KIR3DX1, ZNF813, RP11-804M7.1, ZNF681,
RP11-305B6.1, RP11-567O18.1, ZNF215, CPSF2, EFCC1, CFAP92, EYS, ZNF268, ZDHHC22, IGKV3-7, ZNF726, ZNF891, RASL11A, TYW2, ZNF93, ADAM29, AC015688.3, PLEKHA3, OR7E12P, POMK, RGS9, ZNF571, ZNF99, ZNF844, KIN,
ZNF224, PRICKLE2, OFD1P17, RPS9P1, USP17L16P, LMX1A, FRK, PCDHGB4, ILF2P1, RP11-69H7.2, CHSY3, USP17L9P, NEK11, RP11-72B4.2, TATDN2P3, PRR16, TRMT13, CEP83, TAS2R15P, C3orf62, KARS1P3, NPB, TLR8, SMN2, TBC1D7,
ACTR3C, RP11-788M5.3, KIF2B, AC009065.1, STAG3L5P, LANCL2, RP1-296G17.3, GAPVD1, SVOP, GIMAP7, ZNF887P, VRK2, NSUN6, NSUN4, PTBP2, KIF5A, EXOC5P1, EFCAB10, GRAMD4P3, ZNF816, HAUS3, RIC8B, ZC3HAV1L, MTATP8P2, DDHD1,
IRGQ, DUOXA1, RP11-628J14.1, MTND4P30, HSPA8P7, RFC1, C11orf65, ZNF43, ST8SIA5, MREG, BCL2L14, GABRG3, ZNF737, TREX2, KDM7A, PTPN18, LURAP1, GTF2IRD2P1, AC087163.2, RPL17P50, DNAJB12, AGAP7P, ASXL3, ZNF626, LRRC69
